congenital factor VII deficiency
Homo sapiens, GenCC gene-disease validity submissions

Identifier: MONDO:0009211

Genes (1):
- F7 (coagulation factor VII): definitive (autosomal recessive, Ambry Genetics); strong (autosomal recessive, Labcorp Genetics (formerly Invitae)) PMID:15735798 PMID:18976247; definitive (autosomal recessive, Laboratory for Molecular Medicine); supportive (autosomal recessive, Orphanet); 1 more
